H3K9ac_fibroblast of lung_hg19_1
Homo sapiens, Harmonizome dataset ENCODE Histone Modification Site Profiles

Set type: histone modification site profile
Association: gene-histone modification site profile associations by modification of histone near gene in cell line
Measurement: histone DNA-binding by ChIP-seq

Genes (2162):
BTRC, C19orf48P, BRWD3, CBR3, QNG1, BCAT2, ADISSP, BET1, ATP8B3, CFAP57, ARIH1, ATXN1, ATL3, C5orf52, B4GALNT1, ACOX2, AP3S2, BAMBI, SPMIP3, ANAPC13, CCSAP, ATRAID, CDCA4, ARID1B, AGPAT1,
CBX7, ARHGEF7, INTS13, BORCS7, CLNS1A, CHST10, CNN2, AVEN, ACO1, ALDH3A2, CENPF, ADO, ATAD2, AK8, CC2D1B, BSN, ANTXR1, ARTN, ACER2, APOBEC3B, C9orf43, CCPG1, BZW1, CDS2, CAPRIN1,
CKB, CBX4, CNBP, BICC1, CACTIN-AS1, C1orf74, CFAP300, BACE2, CACNB1, CD9, ATXN2, CCDC174, ARFGEF2, CDYL2, ANP32E, CETN3, DMAC2, AHCTF1, CHRNA5, ABCB7, BMP1, ACSL4, CEP95, C19orf47, APOBEC3G,
AFG3L2, APOC1, ASCC1, CNOT4, AURKAIP1, CBR4, CDKL3, CDH11, ANKRD6, ADPGK, BRD9, CACNB4, CNOT7, NCBP3, CCDC117, BTBD8, ATG2A, BACC1, C8orf44, C2orf15, ALPL, ABT1, CACNA1C, ARHGAP10, ATP6V1H,
ATXN2L, ABI1, ARRDC1, ATXN7L1, ALPK1, ADAM33, CFLAR-AS1, CDKN2A-AS1, CCDC69, AK2, ASXL1, CHERP, ATRIP, NICOL1, CAPS2, B3GALNT2, ABHD13, FYB2, CBR1, ACVR2B, AGO3, ACTL10, ADAM15, ARHGAP23, ALDH4A1,
ASAH1, ARHGEF2, AGTPBP1, GATD3, CAPN7, ACTR8, AGPAT5, CAB39L, ARL10, AGAP3, CDK5RAP3, ADAMTS14, CFAP97D1, CADPS2, AKIP1, SPINDOC, CLCN6, CNIH1, CAV2, ALG11, BAG4, ARPC2, NOCT, CCDC59, MOSMO,
ACOT11, CHST15, ALDH2, CAMK1, CZIB, ATP5F1B, ATP1A1, ACTRT3, ATG10, ACAT1, CHD4, AKT1S1, AKR7A2, ARHGAP17, CMAHP, POPDC1, ABCB10, CDC25C, CENPV, ALG13, CHUK, ATP6V0A1, CLIP1, BAZ2A, AHCYL1,
ATP5F1A, AR, ARID4B, ACBD3, CCDC68, ABCC5, CIITA, CNIH3, CAMSAP2, CCDC137, BMAL1, BTG3, CLIP4, ARID1A, ADGRA3, ARHGAP26, ATOX1, CCT6A2P, CCDC144BP, YWHAH-AS1, RUSF1, CNPY2, ATP13A2, COA8, ADAMTS3,
AKAP1, C1orf159, FERRY3, TWNK, ANK2, ADAT1, CAPN10, CCDC43, CHIC2, CDK2, ADNP, CCDC124, DEPP1, CCDC14, CD68, CDIPT, CNNM3, BCL2L1, CEP131, BIRC6, AP1G1, BEND6, ATP1B1, CLPP, BCAS2,
CFAP418, CCDC92, AFAP1L1, ABCA5, CHN1, C1GALT1, BLOC1S1-RDH5, C3orf70, ATM, AUH, BCL6B, ANKRD31, BRIP1, ANKHD1, ADGRB2, C12orf43, BTN3A2, CHP1, ACVR1C, ARL16, ANKRD53, CFAP119, C8G, CCDC85B, ATP6V1G2,
ACTG1, CCDC42, ARL6IP5, ABHD1, ABLIM3, BCR, HDHD5-AS1, CLK4, LTAP1, BORCS6, ADAR, B3GLCT, CCNDBP1, CCNJL, ATP5MC3, ARRDC4, BAK1, AMDHD1, ADAMTS2, CHM, CKS1B, ARMCX6, TOP6BL, ACTA2, CARF,
C16orf95, BBS1, CCDC150, BLOC1S6, C12orf71, CCNJ, ATP2A1, CANX, ATF3, ACTR5, ARL2BP, AGO4, AOX1, AHSA2P, ARPC5L, ABCD4, CD109, CDIN1, ARSG, CDR2L, CMTM7, AOPEP, CDC5L, EMSY, CCNG1,
CENPW, CA5B, ADRA1D, C9orf40, CLDND1, AUP1, C11orf65, CFAP43, C6orf52, CCDC169, APMAP, B4GALT2, ACYP2, ARSI, AQP3, CDC14B, CLIP3, ATXN1L, CDC42BPG, PRXL2C, C2orf76, CD274, ABHD17A, ABHD17C, CNPY3,
ANGPTL2, CCDC47, TCIM, BAZ1A, CLMB, CATSPER2P1, ALKBH4, BTG1, CHEK1, C1orf216, C20orf144, ACSS1, CCDC167, ANKRD29, ADM2, BCDIN3D, ASPN, ACAD8, SHFL, ARPC3, B3GAT3, B3GNT5, ARHGAP22, BCL7C, C2orf69,
CBFA2T2, ABHD18, C3orf18, CDK10, BORA, CCDC39, ANKS3, CFAP20, CFL2, BSN-DT, B3GNT9, CEP55, ARHGAP42, B2M, CLN3, CD46, CASP3, ANKRD37, ADAMTSL5, CCDC85C, AP2B1, ASL, ADAT2, AP5M1, UQCC6,
CASS4, CBFB, BASP1, CNKSR3, ARHGAP12, CCDC34, ACAA1, ASAP3, AIF1L, APOL6, C19orf12, CALR, CDCA7L, CAAP1, CD72, BANK1, RTL10, ARSA, CHKB-CPT1B, ABI2, CIAPIN1, CCDC171, TEDC2, CCDC88A, ANTXR2,
ADCY4, ALKBH3, BECN1, CDKN2D, CASP9, ABHD10, BGN, APBB1, BET1L, BCLAF1, ANXA11, CCDC89, AARS1, CHAC2, CNOT6L, AKAP8L, ACTR10, CHAMP1, CNTLN, ARHGAP33, ATF1, C6orf62, CDC42EP5, CEP164, CEP57,
CMAS, AP1B1, ASRGL1, BTN2A3P, CIMIP5, CCDC57, CDK9, AK1, ATP5PF, BNIP3L, CLOCK, APPBP2, ATP10A, CENPB, ANKZF1, LY6S-AS1, ABHD6, CLASP1, TRIR, AP3S1, AK3, C2CD4A, ASB7, CARS2, ATG16L1,
NDUFAF8, ACTR6, STMP1, CMTM3, ACAD9, BPNT1, AIDA, CDC6, C1orf94, BCL2L11, CLPB, ATP2A2, BIRC2, ANXA1, ABCA2, ADSS1, ALDH7A1, ADH5, CENATAC, CAMSAP1, CD99L2, CARD9, CFAP53, CCDC180, CELF1,
CISD3, ADGRG6, CC2D1A, ADAM19, CALCRL, ATAD2B, C8orf82, ANAPC5, CCDC25, APOO, AQP11, CLTB, APOL2, CLASRP, AMPD3, ABCC4, ALG8, CLIC4, CIRSR, DEMA1, ANKRD18DP, ARHGEF3, APOBEC3F, CASP10, CCDC70,
BACH2, CDK2AP1, CDCA2, ANKRD49, ABCC1, CHMP2A, APBB1IP, CALB2, APBB3, CHCHD4, ERG28, CHAF1B, MYG1, CD164, ASNS, APH1B, ACOT13, CEP85, ATMIN, AKAP11, KYAT1, ANKRD34A, ATP6V0CP3, CLSTN1, ATP5IF1,
BTBD10, ALKBH2, AGPS, BNC1, AKIRIN2, ACD, ARL13B, PIERCE1, AKAP8, LINC02897, BABAM1, ASMTL-AS1, ACTR2, ACTB, C1orf50, JHY, ACOT9, ANKRD13C, ANKAR, CCT6A, ADAMTS8, AMPD2, CCND3, ATF2, AP2A2,
ATP5F1E, AP2M1, LINC02817, CDC7, MTNAP1, CEP15, ATAD3A, AIFM2, ANKS1A, IHO1, BCS1L, COQ8A, ARHGEF40, CD2AP, C9orf85, ARHGEF28, BTBD7, ALG6, AADAT, ART5, ATF6B, ABLIM1, C1S, ARIH2OS, FSAF1,
CD160, CCDC61, APOOL, ATP5MG, A4GALT, CNOT10, AGAP11, ARL15, CAP1, CCP110, ATP6V1D, BPTF, C10orf88, POLR1G, CDC14A, CHORDC1, AGFG2, GPAT3, ARMCX4, CLDN23, CAMKMT, CMTM8, ARHGEF26, CHPF2, CCDC107,
AZI2, BMS1P4, CCNK, ABCA7, CDK7, ARMC5, IFTAP, ATG4C, CIDECP1, ANKRD42, AFAP1L2, ACBD7, ARCN1, CHD6, CLDN20, SPOUT1, LINC02872, ODR4, CLDN1, ADAMTS4, ADGRE5, CAPZB, ALG10B, CARHSP1, ATXN7L2,
CNOT3, CCDC18, CLIC6, CENPN, BLMH, ATG4A, CD58, ACTG2, B3GALNT1, CACFD1, AMZ2P1, ARFGAP3, CCDC78, VMA22, AP1S1, CENPC, ARRB2, CLDN11, BEAN1, C5orf34, CENPQ, BCL2, CBX8, AGAP1, BMAL2,
AIP, C12orf56, CCNI2, YJU2B, CDK18, PAK6-AS1, ARL6, CAB39, C1orf122, NAXD, CCDC22, C11ORF48, CCNT2, ATXN7, BMPR1B, GRK3, AQR, CH25H, ACTMAP, ARMCX5-GPRASP2, ARL2-SNX15, AEBP1, CCDC50, EPCIP-AS1, CHMP1A,
BFSP1, APEX1, ACACA, CNOT1, BNC2, CCNE1, BLOC1S2, AHSA1, CDK15, CASK, ADAM32, ATRN, CABCOCO1, ADCK2, AGBL3, ANKRD35, BBOF1, ANKRD50, CNDP2, BRPF1, ANKRD27, ATP9A, BAZ1B, ILRUN, CAPN1,
CCT7, CABYR, ACAP2, C5orf15, ABR, AP1AR, CCDC121, CCT3, ANKEF1, C17orf107, ARMCX1, C11orf24, ANKRD26, ATP8B1, ALAD, B4GALT6, ANAPC7, ACSS3, CDC42EP3, BCAP31, ACSF2, ARSK, ZNG1A, APOF, ACTN3,
ASB16-AS1, ADK, AGPAT3, ALG1, CMTR1, CLHC1, CCDC97, ARSB, ATPAF1, CDS1, BAIAP2L1, ARL14EP, CNOT11, ATP6V1B2, ARL2, ADAMTS15, ARID3B, BAIAP2, CBLB, BDKRB2, CDK17, ARL6IP4, ARL9, ABTB3, ARMCX2,
ADI1, ACVR1, CLPTM1, TMEM268, CFAP20DC, ARFGEF1, CAPG, ARIH2, CDC27, ACAD11, C3orf62, ANKRD10, AKIRIN1, CENPS-CORT, BTN2A2, AMOT, ABCF3, CLP1, ANP32A, AGO2, AHNAK2, CNOT8, BCO2, CLGN, ARV1,
CAMK2N1, BAG5, BPHL, AKT1, AANAT, CA5BP1, APTX, ASXL3, CEP72, CFAP36, APC, CNOT6, CLTCL1, ATOH7, BARD1, ACTC1, ARRDC3, CENPH, ADAM12, ARL6IP1, ART3, CDC25B, ATG3, BOC, ARMCX5,
CCDC24, APLF, ATP5ME, AP1S3, CLMP, AFF2, BRMS1L, CLUH, CFAP45, BCL2L10, CAPN15, CEP78, BIN3, ARL5A, ACOT1, CEP295, CFAP263, ACOX3, CLEC16A, BCAS3, B4GALNT4, ADIPOR1, BST1, CCNF, CABLES1,
BAALC, ACLY, ANKRD33, ADCY3, TRAPPC14, AP5S1, BRME1, BANF1, B9D1, BMERB1, ACBD5, ACIN1, ARL6IP6, CENPS, ACY1, CHEK2, BCCIP, ATP1A1-AS1, ASPM, B4GALT7, AGL, ATF5, ATP1B3, CBX3P2, CALM2,
ARHGAP5-AS1, AREL1, CAGE1, CLK1, ADRM1, ANAPC10, AEBP2, KYAT3, C2CD3, CEP192, CDK5RAP2, BTG4, BICD1, AXIN1, CDK5R1, ARFRP1, CACUL1, BAIAP3, ADNP2, CCDC15, CPLANE1, SMIM29, ATG2B, CLEC14A, DMAC2L,
CMBL, CCNG2, ANKFY1, CDC37, CDKN2B-AS1, C14orf132, CNOT2, APOBEC3D, C1QTNF2, ADIRF, AMOTL1, CDCP1, BPGM, AKAP10, C5orf24, ATL2, AMN1, CELSR3, TEDC1, CETN2, C2CD2, ANKMY1, CISH, ARMC10, CDC25A,
ADORA2B, ACOT2, ARL1, CCT6B, C2orf42, CBX1, BHLHE41, ANKIB1, ZNF22-AS1, CAND2, CHST7, BCKDHA, CHCHD10, CENPK, C1orf220, AGPAT2, B3GNT8, ALKBH8, BATF2, CGREF1, CLDN12, ACVRL1, ADAM9, C1QTNF1, BBIP1,
CCDC186, CDADC1, CCNA2, ATP6V1E1, AP3B2, CIDEA, ATP5MF-PTCD1, CCDC163, CFAP210, ATP9B, BRSK1, CNPY4, ATP5MF, C1orf115, ANKRD46, ABI3, CLCF1, AJM1, C3orf52, BMPR1A, GOLM2, DIPK2A, ACTR3, BMS1, CFAP97,
CYBC1, CNN1, BRD8, AP1M1, CMTM6, AK9, C1orf54, CBX6, ANKDD1A, ARMC6, CLTC, C22orf23, CEP57L1, ATG4B, CHMP4C, CALY, AASDH, RMC1, CYREN, CCNL2, CDKL1, SPMIP4, CHKA, CEP128, CDC42BPA,
SELENOH, BRPF3, ANGPTL5, AGTRAP, CASC15, CEP290, AXDND1, CEP70, BTC, ARPC4-TTLL3, CFAP44, CISD2, CIDEB, BOP1, BTBD19, DNAAF19, ASTE1, AKAP9, CAND1, C16orf86, CEBPB, TMEM121B, FIMP1, ATG5, C18orf32,
BCL2L13, CGNL1, CBLN3, BUD31, ATP6V0E2, ASB6, CES2, BMPR2, CLMN, CCNE2, ASAH2B, CCNO, B9D2, CFAP276, CCDC102B, CEP135, ATRNL1, ADIPOR2, CFAP77, CDC73, ANKRD17, CARD19, BRCA1, ANGEL2, B3GALT2,
CDC42SE1, CHST11, ABCB8, C1GALT1C1, ABCF2, ACE, C12orf60, ATXN10, ARL4D, TSLIG2, ALKBH7, C19orf44, CCS, CHTF8, ARF4, CCDC138, ALKBH5, CD320, API5, ADD1, ABHD5, ANKRD65, C1orf56, ARHGEF6, ARMC8,
BCL2L12, ARSD, CMTM4, BDP1, ASPHD2, CAMKK2, ARVCF, HROB, CCDC170, CDH2, BKGD, CRYBG1, CASP4, ATP6AP2, BBX, CASP2, CDK5RAP1, ACTN1, ARL8A, CCDC134, CARM1, ABHD14A-ACY1, ACAT2, APBB2, HAPSTR1,
CCDC110, C18orf54, DNAI7, C8orf33, BRSK2, BRAF, CAMTA2, CHCHD5, CNPPD1, ANGPT1, ARHGEF39, CLCN5, BEST4, CFDP1, ACTR1A, PGGHG, ANAPC11, ANXA6, SLF1, CFLAR, CCNB1, CKMT2, IFT38, ALDH1B1, CALM1,
CBX3, RMP64, ATR, ALS2CL, BCL2L2, ANXA7, AZIN2, AKAP5, ANKS6, CHST2, AMDHD2, C21orf91, BOLA3-DT, ADCK5, ARHGAP4, CACNA2D1, BBS5, AKT2, ARHGAP1, ANAPC2, EPOP, CCNB2, ARPP19, DNAAF9, CEP120,
ATG16L2, CCDC28A, CHURC1-FNTB, ACTR3B, ATP7B, PCOTH, AFF1, CCDC7, BTBD1, ARID3A, BSCL2, ANKRD28, CFL1P1, CARD10, B4GALT1, ACSL1, CLYBL, ATXN7L3B, BCAT1, CLSPN, AP3M1, BAD, ASF1A, ASH1L, ATP5PO,
ARHGEF11, CLASP2, CCDC40, ARMH1, CMTR2, CKLF, ATP10D, CCDC112, AMD1, INAVA, CEMIP, ADM, RPP38-DT, CCDC157, BRMS1, CCDC71L, ANO8, ADA, ATP6V0A2, BCKDK, ASNSD1, AP3D1, C12orf57, AMMECR1L, CEBPD,
CERS2, ANKHD1-EIF4EBP3, CIMIP6, CNNM1, CHMP1B, ACSM3, ATF7, MIR1915HG, ADGRD1, CDPF1, ATL1, C7orf25, ACBD6, CD82, ATXN7L3, ABHD14A, ALKBH1, ACTR1B, BICD2, NOPCHAP1, CMC2, AHI1, FIRRM, CHAF1A, GPAT4,
CNST, CCT2, CACNB3, BROX, BIRC3, CD59, ADRB2, AASS, ADSL, ACSL3, CGGBP1, AP5Z1, ATG12, ARMC3, C1orf174, CDK4, CHCHD7, PALM2AKAP2, CEP112, CCNI, MAPDA, CHD9, CHRAC1, BLZF1, CENPO,
BRAT1, CEP68, AAGAB, AKR1E2, GON7, CD63, SVBP, AGT, CFAP298, CAD, ASAP2, BDH2, CNTD1, APPL1, BBS10, C11orf68, CAPN2, ASB3, DCPH1, AZIN1, CDK12, CCAR2, C17orf100, ANPEP, AAAS,
ABCA11P, CCDC159, ADAMTS9, CERCAM, APRT, PHAF1, ANKH, ARHGEF1, BLVRA, ATF6, BIN1, BLOC1S3, C5orf63, CC2D2A, ANG, ARRB1, CFAP161, CD99P1, C11orf96, ACER3, FAAP24, CFAP184, B3GALT4, ANKRD33B, ACOT4,
C19orf53, ARL4A, ARPC5, ADGRF3, AMZ2, C8orf58, CD2BP2, ASGR1, COXFA4L3, BOK, CD248, SPRING1, AFG3L1P, ABCA1, ALS2, BID, ATE1, CEP83, C19orf73, REX1BD, CGN, ATRX, BRCA2, BBS4, ACSS2,
ARHGEF10, VXN, ALKBH6, ATP5PD, BRI3BP, CAST, ABHD12, BLOC1S5, B4GALT3, BCL7B, ARL5B, ASB1, CEP76, BCL9, AVL9, CNNM4, ALG12, AAMDC, CDC23, CAMK1D, CCDC160, BTBD2, C1orf53, ANAPC16, BAZ2B,
CARD8, BZW2, ATP6V1F, BTD, ATP6V1C1, FNDC11, AIMP1, ABCG2, CDC34, CCDC62, CD14, COQ8B, CBLL1, CAP2, ADGRL4, CACHD1, CDC42EP4, C9orf163, MRNIP, CACTIN, CCDC51, ANO4, AHNAK, ATAD3B, ANO10,
ARMC1, CFL1, CKAP2, BLOC1S5-TXNDC5, BMP2, CCDC9, ARHGEF12, ZNG1B, ALG3, SLIRP-OT1, AP4E1, BTN2A1, CEP170, CCDC184, BTN3A1, ARNT2, ACO2, ASPSCR1, BCL11A, C2orf68, BACE1, CAPNS1, BRF1, AGMAT, CCSER2,
ARID4A, ANKRD36, ASS1, APOA1, CENPU, CLEC3B, ACP6, BCAS4, CALD1, BAG2, CLCN2, CENPI, WASHC3, CMPK2, CALCOCO2, CDK16, AGK, C9orf72, BOK-AS1, CGRRF1, GRK2, AFMID, ARRDC1-AS1, BAHD1, ADAMTS5,
CARINH, BEX4, CC2D2B, VPS35L, CNEP1R1, CAMK1G, CHCHD1, C18ORF21, CDH6, CCNYL1, HIKESHI, AFAP1, CITED1, CA13, ACTL6A, TLE5, CDC45, CEP170B, ANKLE2, AK5, BRWD1, ATAD1, CCRL2, CMSS1, CCBE1,
BTN3A3, CIAO1, ATP5PB, ARID5B, CLBA1, ACOT8, CIZ1, C1RL-AS1, ALYREF, AGGF1, CLEC11A, CANT1, CACNB2, ATP6V0C, CETN4P, ANKRD18B, ABCB9, ATG13, ANAPC4, ACADM, BRK1, CD151, CIART, CDK13, CALU,
CIB1, ADAMTS6, ASB13, C11orf71, CLEC2B, CDHR2, AARS2, CFAP69, BOLA1, ARFGAP1, BIVM, CIB2, BAALC-AS2, CACYBP, C16orf46, C8orf48, C4orf46, CLTA, MIX23, ANKMY2, AIFM1, C9orf78, ABLIM2, ATP6V0E1, CASP6,
CHMP6, ATOH8, C1orf21, AURKB, XTBD1, CENPE, C15orf40, AKR1B1, CCL2, ARF6, CKAP5, AASDHPPT, CCAR1, AGBL2, LINC02908, CENPBD1P, CCDC80, C6orf141, FAAP100, KCNJ5-AS1, ACAD10, CIT, ZNG1E, CEP250, CDC123,
CLCC1, ABCD2, ADCY9, ALAS1, CADM1, FLACC1, BDNF, BHMT2, ACYP1, CARD16, C4orf33, ALDH1L2, CNP, ACAP3, BBS2, CDKL2, ATP11A, CEP63, RLIG1, C20orf141, PEX39, ADD3, TIMM29, ANKRD44, BLOC1S1,
ARID2, ARK2N, CAT, ALG14, CMPK1, BMP8A, SAMTOR, CASKIN2, C15orf61, ACBD4, CLN8, CLIP2, CFAP299, C1QTNF6, ABAT, HDIP1, CDNF, AUNIP, ARAP1, CHRD, ABCB6, CCNA1, CENPA, CARNMT1, ABCD1,
CCT5, AP4S1, CHURC1, ATPAF2, B3GNT4, ANGEL1, C22orf39, CDK5, CCDC169-SOHLH2, CEP89, AGBL4, BMPER, CDKL5, ARF3, TRMO, SHLD1, UTP4, ATP6V0B, ATP7A, ASPHD1, ANKRA2, GET3, ABCA3, ARMH4, CFAP70,
ACAN, CENPP, CCDC77, PEAK3, CDKN2B, AP2A1, AGPAT4, BSG, ZNG1C, CCDC90B, BRD4, C21orf91-OT1, CHCHD3, ARHGAP44, CHDH, ABHD2, ANKS1B, AXIN2, C1R, BCAM, ARHGAP19, ANKRD52, B3GNT2, BDNF-AS, ALDH6A1,
C14orf119, CDON, TMEM250, ABI3BP, LINC02913, ABRACL, ARNT, ASCC2, AUTS2, MICOS13, BTF3L4, CFH, CDAN1, CASP8AP2, CAPZA1, CARS1, C6orf89, AGRN, BTG2, AP2S1, CDC40, ARHGAP19-SLIT1, CAMTA1, ABHD4, CCDC71,
AIG1, CDC37L1, ALOXE3, CEP44, ACAA2, C6orf120, CDK19, AKAP12, C3orf80, CLK2, CABLES2, CASP7, ARMC7, ASIC1, ANXA2R, ANKRD36B, ACP2, CDH4, WDCP, ARPC1A, CFAP52, AS3MT, CLN6, CHSY3, AMZ1,
CCDC6, ARSJ, BOD1L1, CHTOP, ABHD15, BAP1, APOL1, CHD8, SPACA9, CCDC66, FMC1, ANGPT2, LIAT1, ARHGAP29, ADAMTS10, ARF1, CCDC142, CEP350, VPS50, BRWD1-AS1, CHLSN, ASB8, CCM2, ANKRD24, CLU,
APAF1, CD24, ARMH3, MTRFR, ACOT7, BIRC5, ACADS, ADAM23, INTS15, ATG4D, ARHGDIA, BAG1, MACIR, CDKN2C, RIOX1, AURKA, BTBD9, BCL3, CA12, AMER1, MCUB, ATP6V1G1, BOLA3, PAXX, ADAM17,
CHIC1, CCND2, ASCC3, ARPIN, BUB3, CELF6, CEP85L, CD47, PKD1L1-AS1, CASC2, AAR2, CDK1, AGBL5, CDC42SE2, POPDC1-AS1, ACP1, CCDC87, CNIH4, C21orf58, CDCA5, AFF4, BUB1B, ARHGAP18, ATP5MC2, CDKAL1,
ATP6V1A, ABCD3, SNHG28, ARG2, ACCS, ALDH16A1, BCL10, ARPIN-AP3S2, CAMK2D, ANKRD45, CLINT1, CDH13, KNL1, CASD1, CEP41, CALCOCO1, CDV3, ALCAM, ARMC9, CHST14, C19orf25, CENPL, MISO1, ABHD3, ANKRD11,
CCDC13, HPF1, BRAP, CLCN3, CALM3, ATXN3, CLDN15, ARPC4, ARRDC2, APLN, CALHM2, CD55, APPL2, CCDC127, BYSL, ARFIP2, CEP152, CERS5, C10orf67, ATAD5, CLDN7, CDIP1, ANGPTL4, CCNP, APOM,
C2CD5, CISD1, ABCA6, CCDC32, CAPRIN2, ATP11B, ALDH18A1, C6orf132, B4GALT5, CCND1, CCDC8, ASAP1, CATSPERD, LINC02693, CDK11A, RAB5IF, ATP8B2, ARHGAP24, APBA1, CDO1, BABAM2, ATP6V0D1, CITED2, ARMC2, BCOR,
ANKRD16, CDCA3, CHMP2B, CACNA2D3, CFAP410, ARHGEF10L, C8orf44-SGK3, AHCYL2, ABL1, ARFGEF3, AVPI1, ACSF3, CEND1, ABHD14B, ABCG4, ANXA3, BMF, AAK1, ARL3, ATG9A, APH1A, CMC1, BCAR3, CCDC28B, ADSS2,
CLCN7, APEX2, CCDC93, CFAP206, ARHGAP11B, C2CD2L, VSIR, CDCA7, CCDC175, CDC42BPB, APLP2, ARHGAP31, CCDC9B, CHMP5, APCDD1, ZFTA, C11orf58, AACS, CD4, ANO6, CDA, C20orf96, CCNT1, CD83, CHFR,
BTAF1, BBLN, AFTPH, ARHGAP11A, ATP8A1, CDKN1C, ABCC3, ADCY6, ANKRD13A, BCL2L2-PABPN1, SNHG32, CCDC38, CHKB, ATP5MC1, CCDC122, ABCA17P, CEP104, SGF29, CD276, CERK, ADAMTSL4, ATF7IP2, CBL, CCDC102A, CHPF,
CFAP46, BNIP3, CEP162, CDKN2A, CABIN1, AP3B1, BBS7, ODAD3, BTBD6, CDKN3, APP, METTL26, FAM241A, CELSR2, DEUP1, BAHCC1, ANKRD9, PRMT2IP, ACOT12, CFAP68, DNAAF8, CDR2, CNTROB, ARID5A, BTBD3,
CCDC82, BBS12, CHAC1, CDC42, CDK8, CALR3, BMI1, CAMK2G, LINC03042, BCL7A, BORCS7-ASMT, BEX1, BLVRB, ANKRD13B, BAX, ARHGEF18, ABHD17B, ABHD8, CITED4, CATSPERE, CEP126, CBX5, ATP5MJ, CAMLG, ACADSB,
C1RL, APBA3, CCDC148, C1orf52, C11orf91, CNRIP1, CDCA8, CD302, CMYA5, MAIP1, ALG10, BNIP2, CDH24, ADPRS, ANKRD13D, CCDC146, CPAP, BBS9, ABTB1, NAXE, CHMP4A, ARMCX3, CDK20, CCNC, ADAMTS12,
BATF3, BOD1, ARPC1B, CSTPP1, CCT6A3P, CLPTM1L, CKAP2L, ANKRD39, ANAPC1, CARD6, CHMP4B, ATG101, CIPC, MTRES1, C1D, CCDC126, AMIGO2, AP4M1, CHST3, ANKRD54, ASXL2, ATG14, C3orf38, AGO1, CHD1L,
AATF, ALDH1A3, AKAP13, ALDOA, RNF32-DT, ARHGEF37, BRD7, AGA, BUB1, CCDC181, ACP3, AMIGO1, BCAP29, CEBPG, ACVR2A, TMEM267, ABL2, APIP, APOBEC3C, ABCC10, CDC26, CDC20, CDT1, BRF2, CBS,
CHCHD6, ALG2, CKAP4, CASC3, BEND3, CENPT, ADPRH, CFAP61, ACOX1, CMIP, ABHD11, QTGAL, AK4, ANXA4, RIMOC1, ADAMTS7, C10orf95, BCKDHB, CHCT1, BLM, CDK11B, CAMK2N2, CCNB1IP1, CHMP3, CERKL,
ANKRD40, ARAF, ADAP2, YJU2, ASH2L, CENPM, ANAPC15, ARHGEF25, ALMS1, C4orf36, ADCK1, ARHGAP20, AGTR1, ATG7, CLUHP3, ATP13A1, CHST12, CHD7, ADPRM, CFAP221, ARGLU1, AK7, BLOC1S4, KICS2, CAPN5,
CEP97, S1PR3, CLSTN3, ATP5F1C, AMPH, AKAP7, CCDC106, CDC20B, ALG9, ANKRD30BL, BRIX1, CHST1, ATP2B4, ACADVL, CKLF-CMTM1, CHTF18, APEH, CCZ1B, CAV1, C1orf35, NKAPD1, ALDH1A2, CBY1, CLPX, CCT8,
CEBPZ, BSDC1, CEMP1, ODAD2, ATF4, ARF5, ADHFE1, ARFGAP2, RBIS, C14orf93, ANLN, CCDC83, CNNM2, BNIP1, ARHGAP6, BMP2K, ARL4C, CHRM2, ABCE1, ARL8B, ADRA1B, C12orf75, AARSD1, CDC42EP2, BLCAP,
ALDOC, ATF7IP, AIMP2, B3GNT1, C7orf57, CAMK4, C17orf75, ATP6AP1, ADAM10, CCDC152, ADAT3, ASPH, B4GALT4, ARHGEF26-AS1, CEP19, CDKN2AIP, ACVR1B, C5orf22, CCDC86, CAPZA2, C9orf50, ARHGAP21, CERS6, CINP, CEPT1,
AMFR, BFAR, AKAP17A, AP4B1, ARFIP1, AIRIM, ARHGAP5, CLN5, AP1G2, BUD13, C8orf76, C17orf58, AKTIP, BTF3, CAMKK1, ASF1B, DGLUCY, DORIP1, ARAP3, ABTB2, CCDC12, AP3M2, CHCHD2, AP1S2, CCDC136,
CHPT1, CCT4, AMACR, ATIC, AKR1A1, ALDH9A1, AGFG1, C1QBP, GPRASP3, ADAMTSL1, CKS2, CATSPERG
